GOCC_NUCLEAR_DNA_DIRECTED_RNA_POLYMERASE_COMPLEX
Mus musculus, MSigDB 2026.2.Mm, GO cellular component

nuclear DNA-directed RNA polymerase complex

Exact source: GO:0055029

Members (75):
Polr2m, Pola1, Gtf2h4, Gtf2h5, Atxn7, Polr2g, Tada3, Taf10, Taf7l, Tbp, Tbpl1, Kat2a, Polr2b, Mnat1, Usp22, Rtf1, Gtf2e1, Taf4, Tcea1, Taf7, Polr2j, Gtf2b, Paf1, Cdk7, Taf9b,
Pola2, Atxn7l3, Ercc2, Taf6l, Skic8, Gtf2f1, Taf1, Taf9, Gtf2a2, Cdc73, Gtf2h1, Gtf2f2, Taf7l2, Polr2f, Polr2a, Gtf2e2, Ccnh, Polr2d, Polr2i, Taf12, Taf5l, Taf4b, Tuft1, Polr2k, Pex2,
Gtf2h2, Taf6, Supt3, Taf5, Gtf2h3, Ctr9, Ercc3, Polr2l, Polr2e, Myzap, Gtf2a1l, Psmc5, Gtf2a1, Taf3, Leo1, Taf8, Eny2, Polr2c, Prim1, Taf11, Polr2h, Taf13, Prim2, Trrap, Taf2
